# PMC3652335 F2

Organism: Homo sapiens
Source: Enrichr library PFOCR Pathways 2023
Set type: genes read from a pathway figure of a published paper
Resource: https://pfocr.wikipathways.org/

Genes (10):
TCF3 LIN28A SOX2 HMGA1B HMGA2 NANOG LIN28B MYC HMGA1 IGF2

Study: PMC3652335
